Organism: Homo sapiens
Source: miEAA, miRTarBase mature

microRNAs (2):
- hsa-miR-15b-5p
- hsa-miR-26b-5p

microRNA set: SUPT3H
